# single-strand break-containing DNA binding

Organism: Gallus gallus
Source: Gene Ontology annotations
Aspect: molecular function
Evidence codes: IBA biological aspect of ancestor; IEA electronic annotation; ISS sequence or structural similarity

Binding to damaged DNA containing single-strand breaks (SSBs).

Genes annotated directly (2):
- APTX (aprataxin): enables, IBA
- PARP1 (poly(ADP-ribose) polymerase 1): enables, IEA; ISS

Identifier: GO:1990165
Synonyms: single-strand break-containing damaged DNA binding; SSB-containing DNA binding
Parent terms: is a damaged DNA binding
